er to golgi transport vesicle
Homo sapiens, Harmonizome dataset COMPARTMENTS Text-mining Protein Localization Evidence Scores

A vesicle that mediates transport from the endoplasmic reticulum to the Golgi complex; bears a coat formed of the COPII coat complex proteins; such vesicles found associated with endoplasmic reticulum (ER) membranes at steady state, and are involved in ER to Golgi (anterograde) vesicle transport. (Gene Ontology, GO_0030134)

Set type: cellular component
Association: protein-cellular component associations from automated text-mining of biomedical literature
Measurement: association by text-mining

Genes (98):
SEC13, SEC24B, SEC24C, SEC23A, SEC24A, ZNF787, SEC16A, MIA3, CNIH4, SEC31A, MIA2, RAB1A, DDHD1, SCFD1, SEC24D, GIGYF2, LMAN1, SAR1B, SEC23IP, SEC31B, MCFD2, ARF1, MPPE1, STX5, SYS1,
CCDC88C, PGAP1, NSF, EDEM1, ERGIC2, MON2, KLHL12, AHRR, ALG12, NBR1, CYP46A1, TFG, GRSF1, BCAP29, TRAPPC2, VPS53, EEF1B2, YKT6, NUP107, RUVBL1, CSNK1D, TRAPPC9, B3GALT4, SAR1A, SEH1L,
NUCB1, NUP85, VAMP7, RAB1B, GOLGA2, PREB, BET1, RGS19, CCDC88A, REM1, MIER1, RAB11B, GOSR2, USO1, RER1, CTSZ, YJU2B, UNC93B1, RAB43, GOLPH3, RUVBL2, SREBF2, VANGL2, ACE, METTL13,
RAP2B, KLRC3, ARF3, RASD1, SQSTM1, SCAP, PLCB1, MBL2, F5, ILF3, INSIG1, SREBF1, BCAP31, MYH2, SHANK3, CUL3, KCNC1, DCTN1, NAPA, GSTA3, GSTA4, GSTA2, GSTA1
